Organism: Arabidopsis thaliana
Source: AGRIS AtRegNet

DAP-seq targets, PMID 27203113 (731):
AT1G10690, CSLA02, LPP3, PIP5K9, AT3G51057, NDT1, NHL2, AT1G68490, AT2G22482, AT3G33082, AT4G30350, AT2G22426, AT2G15010, PTL, AT5G27690, AT1G37113, AT1G08270, AT3G42940, SGR5, ABCF1, AT4G04408, AT5G41100, REV, AT3G29431, AT3G21710,
AT5G13590, AT2G28540, SDR1, GATA11, ESL1, HISN6B, AT5G51570, AT1G56210, AT1G06840, AT2G38990, AT5G18540, LCR37, KAN2, NPGR2, AT1G69580, AT4G01455, AT1G65710, AT1G30350, AT4G06474, JAL34, PIT1, AT5G44470, AT1G76880, BBX9, AT2G04036,
AT1G18090, APC2, AT2G30850, AT3G04470, AT2G17920, AT3G43640, AT5G62576, AT5G43150, AT4G08039, AT3G44950, AT2G19310, PARG2, GS2, AT4G32340, AT5G22810, AGL65, HDG1, AT2G43420, AT5G01720, RABA1i, SVL2, AT3G51710, AT2G16670, AT1G60070, AT3G59765,
MMZ3, NIK3, MYB59, AT1G67120, CLE7, MYB31, AT2G13463, AT4G29240, CYP86A4, NET1A, AT5G48610, AT5G25410, PUX5, AT4G08990, AT1G21738, AT4G14470, AT3G22970, AT1G71710, AT4G30020, AT1G24210, AT1G71695, IDD7, AT3G06620, PUB9, OEP7,
AT2G01023, AT1G69420, AT1G74840, AT2G18590, DFL1, AT1G76800, AT3G22530, AT4G23370, AT5G26620, AT3G45210, ROXY1, MUS81, NTMC2T6.1, AT4G22730, AT3G17845, NIMIN1, ATBETAFRUCT4, AT2G40004, MCT1, AT5G47160, RFC1, RLP14, AT2G04925, AT4G37030, AT1G29160,
HSL1, MYB27, AT3G57280, WIP3, AT1G36040, ATCRT1, AT3G31450, AT5G61990, AT5G10278, AT3G46700, AT1G30660, NKS1, SP1L2, NAC066, AT4G32510, JKD, AT3G03770, AT1G43060, GONST4, AT2G47150, PUB25, AT1G61688, AT2G28870, AT4G14661, AT4G23120,
JAZ11, AT3G50808, AT2G28140, AT5G07760, AT4G18900, AT3G13800, AT5G62080, AT3G02910, AT2G19572, AT4G06557, ELF4-L2, Tudor2, AT1G56670, AT2G36340, BGAL3, NF-YA6, BEH1, SULTR1;2, AT3G08620, AT1G77220, GRP17, AT5G28920, NMT2, AT2G25565, AT5G55830,
AT3G50040, AT1G53635, AT3G02750, SFR2, AT1G64355, AT5G39471, AT5G13370, AT3G30250, AT1G13195, AT5G41620, BCCP2, CDPK9, bZIP42, CIPK7, AT2G35613, AT1G32090, FAB1C, IDD16, AGL46, AT5G64341, FT, CP1, AT1G69250, AT3G23760, AT2G34670,
PID, AUX1, FH8, AT3G07274, AT5G36290, AT1G68920, AT4G01671, AT5G05240, AT1G44180, AT1G53282, ARFB1A, AT2G47560, AT1G73580, AT2G23710, FH6, AT1G06360, GSL12, TFL2, TRE1, AT1G49800, HAT22, AT2G35820, AT3G20990, AT5G04210, DTA4,
AT4G13690, AT5G57710, AT5G57840, BIP1, AT3G05220, AT3G27150, AT1G32780, RRP41, AT5G24070, AT3G59670, HAF01, CPK13, HB21, AT5G63990, AGL33, RING, AT2G41800, AGL62, AGD6, AT5G24220, AT1G43810, AT1G43120, AIR3, SAC51, AT3G49220,
AT3G10040, AT2G25070, AT2G34110, LOX4, AT3G25200, MRH1, ATMPK13, AT5G59350, FMA, AT1G62870, AT2G38510, AT5G10290, APY2, AT5G01715, AT2G34360, AT1G70550, AT3G28600, AT1G07850, KRP2, AT1G74458, AGL34, AT2G06822, AT3G24700, GSR2, AT1G29950,
AT1G70782, AT2G40233, AGF2, AT2G13851, AT5G17460, AT5G55508, HA11, GAF1, AT1G63010, AT4G25410, AT2G39300, COL9, HDG3, AT5G18590, AT2G16990, GRF5, AT3G28840, AT1G28080, STP6, MYB100, AT5G48560, AT1G59740, ABCB12, IQD26, AT4G35240,
AT4G26550, AT2G32785, AT5G10820, AT2G38680, AT2G31490, AT2G22050, mSFC1, AT1G27570, ATHB-15, RAD51B, AT1G57610, AT1G74330, AT4G14200, PIN6, AT1G77060, PRMT4B, AT4G13600, BRL1, AT5G44585, AT2G40620, AT5G66600, AT2G24700, AT1G51355, AT1G20530, AT3G59580,
AT4G15420, AT4G18250, ENODL16, AT2G46100, APT3, AT4G19530, CML42, AT5G57130, AT5G22930, RKD5, ERO2, WNK9, AT4G33160, GID1C, SKS1, EXPB3, AT1G66235, D27, AT4G31140, AT1G77885, AT1G66760, SYP112, LUL3, MSRB7, DFC,
MYB79, EXPA14, AT1G59722, AT1G66650, AT1G08315, ARR11, EXPA9, AT4G38810, AT1G03730, scpl40, MAPKKK15, EBS3, AT5G28897, AT2G05914, AT5G18260, SRS5, AT3G30147, PYK10, AT1G13670, AT3G45248, AT3G51290, AT3G33058, AT2G28810, SYP124, UGE3,
AT1G17340, AT5G25615, FRU, AT3G16230, AT1G06060, AT3G06610, AT1G07690, BLI, AT3G44000, DJ1F, AT5G57480, AT3G03100, AT3G22080, RPK2, AT3G50651, HAM4, AT3G12981, ILL3, STRS1, AT1G16500, AT1G51870, AT3G17100, AT1G49170, VAMP711, AT3G03560,
NET1C, DAG1, AT2G14110, ACO2, AT3G19085, AGP10, AT1G70780, AT5G67000, GSTU3, AT5G40630, AT5G65760, AT2G01990, AT3G44274, AT5G48510, AT1G74750, AT2G14840, AT3G12180, LTL1, AT2G30933, AT3G06670, AT5G57720, AT1G46192, UAP56a, AT3G53590, AT3G61160,
AT4G15390, AT4G20430, AT1G26680, DCP5, AT1G02060, CKX7, AT4G10655, AT5G25590, PPCK1, AT1G78250, AT4G37660, GBF6, CRK10, AT1G76870, AT2G15730, AT4G36170, AT3G15430, RPB5E, AT1G43000, AT1G19320, IAGLU, IQD25, AT3G41761, AT3G07870, AT3G48208,
AT4G12790, AT2G37440, AT5G65495, DXPS1, emb1644, AT1G30820, AT1G50390, MIR166e, ADS2, AT1G64180, CDF2, AT5G08430, AT1G71700, TET8, AT3G18640, NHL3, LRR XI-23, FZR2, RHB1A, AT5G49015, MBD9, AT3G09310, IDD5, AT1G16680, PEPC1,
AT3G47490, AT1G09880, AT1G47765, GLR2.7, RNR2A, SKIP, AT2G06410, AT4G27340, MAKR5, CAD1, AT3G11450, AT2G16405, AT5G06330, AT5G27705, AT3G07090, SP1L4, RIP5, VGDH2, AT1G19470, AT1G06340, AT5G13560, DGR1, UGT78D3, AT5G47180, TET7,
AT1G20800, SHM4, AGO10, ARK3, ATO, AT5G50780, AT1G36210, AT4G09770, AT5G07310, AT1G64730, AT3G50350, MIR164b, AT1G56660, HAI2, AT1G69860, ZR3, GATL5, AT3G19100, CKX6, NPH4, ArRABA1h, AT1G70944, AT4G18930, FdC2, AT5G28497,
AT2G14440, AT5G65170, AT4G26660, AT5G12910, AT5G52660, MES14, UGE2, NRPB3, REP, AT5G53020, AT2G19700, AT1G69526, ETO1, AT1G49470, AT5G07620, AT1G75770, AT1G02380, DBP1, AT5G64342, AT5G07940, IDD1, AT1G32030, AT3G56370, PAB8, HSC70-1,
PUCHI, AT3G56760, AT1G62766, AT5G38760, AT5G67265, AT1G32220, CYP71B12, AT5G58950, AT3G49540, CNGC8, AT1G10095, MGP, AT2G41600, AT3G62270, AT3G18050, AT1G26800, scpl46, AT5G65575, AT4G19750, AT5G52430, RIC2, UNE12, AT3G32160, AT1G62250, AT1G03040,
AT3G07270, AT3G21480, AT4G08460, AT4G40050, CIL, AT1G52560, PMAT1, AT4G37608, AT3G46190, AT1G01630, AT5G48650, AT2G27700, SPDS3, AT3G13480, AT5G62030, MYB78, SRF7, AT5G50860, AT2G28120, AT2G31850, RALFL27, SFH3, AT5G61140, AT3G45390, FRS9,
AT5G51270, AT2G47500, AT1G70420, AT3G04490, SUT2, ESD4, MYC2, AT5G39480, AT1G54310, AT3G22968, AT5G53410, ASML2, AT2G18890, MIR394a, GSTU23, APS2, CID9, AT1G70990, AT1G44120, AT3G06130, CYP715A1, AT3G47200, AT5G32569, AT5G11130, AT1G79470,
AT1G80220, AT4G23040, AT1G54460, RIP1, AT2G47440, TBL39, AT4G19510, AT5G56040, AT3G44960, AT4G27560, AT2G11030, AT3G59800, AT3G51950, AT5G18980, SARD1, AT3G10760, AT-P4H-1, APG8A, HDG7, AT3G24180, AT5G47610, AT4G23870, DEAR2, AT5G12450, AT1G58007,
AT3G14280, ROXY2, AT4G09890, HB-12, ROPGEF14, AT5G64343, AT5G03870, AT5G57126, FRK1, AT5G65260, AT1G48530, AT5G04550, BRS1, CB5-D, AT5G25280, AT5G19810, PA200, AT5G46910, UMAMIT8, CYCD3;2, ECA2, CB5-C, AT4G27435, AT1G21830, AT1G10020,
TPS11, AT4G34588, AT2G27310, AT4G25730, AT1G21835, TPS2, AT5G59790, CYP72C1, AT4G07315, CDF3, ROS4, AT4G29103, AT5G50150, AT1G11915, AT3G62120, AT1G69572, tny, GAE4, CYP94D2, AT3G29680, AGL90, AT5G03668, SCPL45, SECA2, AT5G61090,
AT3G30410, AT1G30430, AT4G18530, AT5G07410, MOS11, AT1G20823, TT16, FRS4, AT4G12405, AT5G38212, AT1G13380, AT2G30160, AT5G15640, TRM9, CcdA, LHCA4, AT5G40720, PHB7, AT1G59850, AT4G20320, AHL22, AT1G28280, AT1G58037, AT1G77480, AT3G28611,
AT3G30841, AT2G31290, AT2G24230, AT3G42160, AT1G78890, AT1G51720

Transcription factor: ATDOF4.2 (AT4G21030)
